# cell adhesion molecule binding

Organism: Canis lupus familiaris
Source: Gene Ontology annotations
Aspect: molecular function
Evidence codes: IBA biological aspect of ancestor; IEA electronic annotation

Binding to a cell adhesion molecule.

Genes annotated directly (2):
- FGB (fibrinogen beta chain): contributes to, IEA
- TJP1 (tight junction protein 1): enables, IEA; IBA

Genes annotated directly: enables, IBA; IEA (11):
EZR, NPHS1, CXADR, KIRREL2, JAML, KIRREL1, TJP3, LOC100683481, TGFBI, CDHR2, TJP2

Genes annotated directly: enables, IBA (32):
- A0A8I3RZY4
- LOC608881 (protocadherin-11 X-linked)
- LOC607624 (protocadherin gamma-A9)
- PCDHGB1
- PCDHB4
- LOC487177 (protocadherin beta-15)
- RDX (radixin)
- PCDH18 (protocadherin 18)
- PCDHB1 (protocadherin beta 1)
- FAT2 (FAT atypical cadherin 2)
- LOC111091918 (protocadherin alpha-4-like)
- A0A8I3MK11
- PCDH9 (protocadherin 9)
- LOC487175 (protocadherin beta-14)
- PCDHB16
- LOC111094198 (protocadherin alpha-5-like)
- LOC119863934 (protocadherin alpha-12-like)
- LOC487178 (protocadherin beta-15)
- PCDH19 (protocadherin 19)
- A0A8I3NNF8
- PCDH7 (protocadherin 7)
- PCDH8 (protocadherin 8)
- LOC487174 (protocadherin beta-7)
- LOC487172 (protocadherin beta-5)
- LOC106557821 (protocadherin beta-3)
- CDHR3 (cadherin related family member 3)
- PCDH20 (protocadherin 20)
- PCDH1 (protocadherin 1)
- PCDH12 (protocadherin 12)
- CDH16 (cadherin 16)
- PCDHGC5
- LOC487173 (protocadherin beta-6)

Genes annotated directly: enables, IEA (25):
A0A8I3PNW6, ADAM8, AFDN, CD226, CDH1, CDHR5, DSG2, FGG, ITGA4, ITGAL, ITGB7, KIRREL3, NECTIN2, NECTIN3, NLGN2, POSTN, PTPN11, PTPRF, PVR, SELL, TENM1, TENM2, TENM3, TENM4, TMIGD1

Further genes annotated to more specific terms (198):
A0A8I3NMX1, A0A8I3PG92, A0A8I3Q0E9, ABI1, ACVR1, ADAM15, ADAM9, AGER, ANGPTL3, ARGLU1, BCAM, BMPR2, BSG, CALR, CCN1, CCN2, CCN3, CCN4, CCN5, CCN6, CD151, CD200, CD40LG, CD9, CDH10,
CDH11, CDH12, CDH13, CDH15, CDH17, CDH18, CDH19, CDH2, CDH20, CDH22, CDH23, CDH24, CDH26, CDH3, CDH4, CDH5, CDH6, CDH7, CDH8, CDH9, CDHR1, CLDN19, CLDN3, CLDN6, CLDN9,
CLSTN2, CLSTN3, CNTN1, CNTN2, CNTN3, CNTN4, CNTN5, CNTN6, COL16A1, COL3A1, COL4A3, COMP, CTNNA1, CTNNA2, CTNNA3, CTNNAL1, CTNNB1, CXCL12, DAG1, DCHS2, DSCAM, DSCAML1, EHD1, EHD2, EHD3,
EHD4, EMILIN1, EPCAM, EPS15, EPS15L1, ESAM, ESM1, EVPL, FAP, FAT3, FAT4, FBLN1, FBN1, FERMT1, FERMT2, FERMT3, FGF1, FN1, FRMD5, GLDN, HMGB1, IBSP, ICAM1, ICAM2, ICAM3,
ICAM4, ICAM5, IL1B, ILK, ISG15, ITGA1, ITGA10, ITGA11, ITGA2, ITGA2B, ITGA3, ITGA5, ITGA6, ITGA7, ITGA8, ITGA9, ITGAD, ITGAE, ITGAM, ITGAV, ITGB1, ITGB1BP1, ITGB2, ITGB3, ITGB4,
ITGB5, ITGB6, ITGB8, ITGBL1, IZUMO1, JAM3, JUP, LAMB1, LAMB2, LGALS8, LINGO3, LOC119881742, LOC480476, LOC489647, LRRC4B, LRRC4C, MACF1, MADCAM1, MCAM, MFGE8, MIP, MMP24, MRPL17, MYH9, MYOT,
NDRG1, NF2, NFASC, NINJ1, NISCH, NPNT, NPTN, NRCAM, OLFM4, P2RX4, P4HB, PKP1, PKP2, PKP3, PKP4, PLEC, PLPP3, PPL, PSEN1, PTK7, PTPRB, PTPRH, PTPRJ, PTPRO, PTPRZ1,
ROBO4, RPSA, S1PR2, S1PR3, SDK2, SEMA7A, SFRP2, SLC6A4, SVEP1, SYK, TBC1D2, THBS1, THBS4, THY1, TLN1, TLN2, TNN, TRPC4, TSPAN4, UBFD1, VCAM1, VTN, VWF

Identifier: GO:0050839
Synonyms: CAM binding
Parent terms: is a protein binding
Child terms with annotated genes: integrin binding (101); cadherin binding (68); cell adhesion mediator activity (58)
